# ZNF711

Organism: Homo sapiens
Source: miEAA, NPInter mature

microRNAs (252):
hsa-miR-520b-3p, hsa-miR-548n, hsa-miR-586, hsa-miR-1324, hsa-miR-548d-3p, hsa-miR-216a-3p, hsa-miR-34a-3p, hsa-miR-518f-3p, hsa-miR-342-3p, hsa-miR-519e-3p, hsa-miR-194-5p, hsa-miR-30e-3p, hsa-miR-548a-3p, hsa-miR-548c-3p, hsa-miR-513c-5p, hsa-miR-106b-3p, hsa-miR-325, hsa-miR-584-5p, hsa-miR-548i, hsa-miR-26a-1-3p, hsa-miR-369-3p, hsa-miR-302b-3p, hsa-miR-31-3p, hsa-miR-2053, hsa-miR-548x-3p,
hsa-miR-548o-3p, hsa-miR-653-5p, hsa-miR-613, hsa-miR-4295, hsa-miR-3169, hsa-miR-224-3p, hsa-miR-767-3p, hsa-miR-520a-3p, hsa-miR-548l, hsa-miR-3143, hsa-miR-373-3p, hsa-miR-153-3p, hsa-miR-802, hsa-miR-4330, hsa-miR-299-3p, hsa-miR-33b-3p, hsa-miR-222-3p, hsa-miR-103a-2-5p, hsa-miR-17-3p, hsa-miR-2115-3p, hsa-miR-374a-3p, hsa-miR-25-3p, hsa-miR-513a-3p, hsa-miR-302a-3p, hsa-miR-3121-3p,
hsa-miR-379-3p, hsa-miR-494-3p, hsa-miR-302d-3p, hsa-miR-151a-3p, hsa-miR-501-3p, hsa-miR-1287-5p, hsa-miR-106a-3p, hsa-miR-526b-3p, hsa-miR-1285-3p, hsa-miR-497-3p, hsa-miR-1227-3p, hsa-miR-371a-3p, hsa-miR-20a-3p, hsa-miR-548e-3p, hsa-miR-520d-3p, hsa-miR-186-3p, hsa-miR-519b-3p, hsa-miR-491-3p, hsa-miR-92a-1-5p, hsa-miR-2277-3p, hsa-miR-302c-3p, hsa-miR-146a-3p, hsa-miR-499a-3p, hsa-miR-377-3p, hsa-miR-183-3p,
hsa-miR-891b, hsa-miR-200a-3p, hsa-miR-26a-2-3p, hsa-miR-30d-3p, hsa-miR-508-3p, hsa-miR-150-3p, hsa-miR-603, hsa-miR-1913, hsa-miR-454-3p, hsa-miR-362-3p, hsa-miR-590-3p, hsa-miR-548w, hsa-miR-539-5p, hsa-miR-921, hsa-miR-199b-3p, hsa-miR-130a-3p, hsa-miR-335-3p, hsa-miR-363-3p, hsa-miR-1183, hsa-miR-330-3p, hsa-miR-498-5p, hsa-miR-502-3p, hsa-miR-517-5p, hsa-miR-376c-3p, hsa-miR-655-3p,
hsa-miR-3163, hsa-miR-19a-3p, hsa-miR-450b-3p, hsa-miR-519c-3p, hsa-miR-206, hsa-miR-511-5p, hsa-miR-376a-5p, hsa-miR-34c-3p, hsa-miR-134-5p, hsa-miR-380-3p, hsa-miR-1236-3p, hsa-miR-195-3p, hsa-miR-130b-3p, hsa-miR-30c-1-3p, hsa-miR-1909-3p, hsa-miR-3159, hsa-miR-616-3p, hsa-miR-577, hsa-miR-618, hsa-miR-509-3p, hsa-miR-548f-3p, hsa-miR-545-3p, hsa-miR-3133, hsa-miR-630, hsa-miR-1-3p,
hsa-miR-548q, hsa-miR-19b-1-5p, hsa-miR-615-3p, hsa-miR-188-3p, hsa-miR-200c-3p, hsa-miR-24-2-5p, hsa-miR-323a-3p, hsa-miR-142-3p, hsa-miR-936, hsa-miR-301b-3p, hsa-miR-449b-3p, hsa-miR-4275, hsa-miR-3118, hsa-miR-641, hsa-miR-634, hsa-miR-548m, hsa-miR-92b-3p, hsa-miR-30b-3p, hsa-miR-548j-5p, hsa-miR-200b-3p, hsa-miR-523-3p, hsa-miR-297, hsa-miR-514b-3p, hsa-miR-873-5p, hsa-miR-515-3p,
hsa-miR-518e-3p, hsa-miR-199a-3p, hsa-miR-579-3p, hsa-miR-520c-3p, hsa-miR-488-3p, hsa-miR-3180-3p, hsa-miR-145-3p, hsa-miR-3074-3p, hsa-miR-944, hsa-miR-372-3p, hsa-miR-522-3p, hsa-miR-519a-3p, hsa-miR-30a-3p, hsa-miR-548k, hsa-miR-500a-3p, hsa-miR-518d-3p, hsa-miR-548h-5p, hsa-miR-107, hsa-miR-374b-3p, hsa-miR-409-3p, hsa-miR-516b-3p, hsa-miR-4273, hsa-miR-629-3p, hsa-miR-569, hsa-miR-15a-3p,
hsa-miR-4305, hsa-miR-4267, hsa-miR-93-3p, hsa-miR-1290, hsa-miR-302e, hsa-miR-1284, hsa-miR-487a-3p, hsa-miR-526a-5p, hsa-miR-562, hsa-miR-889-3p, hsa-miR-3119, hsa-miR-493-3p, hsa-miR-16-2-3p, hsa-miR-329-3p, hsa-miR-548a-5p, hsa-miR-20b-3p, hsa-miR-3129-5p, hsa-miR-548g-3p, hsa-miR-643, hsa-miR-1207-3p, hsa-miR-573, hsa-miR-559, hsa-miR-154-3p, hsa-miR-664a-3p, hsa-miR-18b-3p,
hsa-miR-3138, hsa-miR-561-3p, hsa-miR-448, hsa-miR-3157-5p, hsa-miR-1278, hsa-miR-519d-3p, hsa-miR-543, hsa-miR-4299, hsa-miR-935, hsa-miR-922, hsa-miR-580-3p, hsa-miR-877-3p, hsa-miR-888-3p, hsa-miR-411-3p, hsa-miR-4282, hsa-miR-3130-3p, hsa-miR-218-1-3p, hsa-miR-3167, hsa-miR-324-3p, hsa-miR-32-3p, hsa-miR-548b-3p, hsa-miR-338-3p, hsa-miR-548t-5p, hsa-miR-520e-3p, hsa-miR-141-3p,
hsa-miR-1267, hsa-miR-3149, hsa-miR-885-3p, hsa-miR-1226-3p, hsa-miR-429, hsa-miR-455-3p, hsa-miR-3126-3p, hsa-miR-1299, hsa-miR-489-3p, hsa-miR-3145-3p, hsa-miR-607, hsa-miR-3136-5p, hsa-miR-1323, hsa-miR-367-3p, hsa-miR-301a-3p, hsa-miR-412-3p, hsa-miR-675-3p, hsa-miR-24-1-5p, hsa-miR-509-3-5p, hsa-miR-1251-5p, hsa-miR-6807-3p, hsa-miR-551b-3p, hsa-miR-1208, hsa-miR-1266-5p, hsa-miR-1244,
hsa-miR-217-5p, hsa-miR-1184
